# cilium organization (GO:0044782)

Organism: Caenorhabditis elegans
Source: WormEnrichr library GO Biological Process AutoRIF
Set type: genes linked to the term through PubMed papers that mention both

Genes (13):
- che-10 (Rootletin)
- dyf-19 (Fas-binding factor 1 C-terminal domain-containing protein)
- F46C5.9 (WD_REPEATS_REGION domain-containing protein)
- hal-3 (uncharacterized protein)
- nekl-1 (non-specific serine/threonine protein kinase)
- osm-3 (Osmotic avoidance abnormal protein 3)
- sas-4 (Spindle assembly abnormal protein 4)
- sas-5 (Spindle assembly abnormal protein 5)
- sas-6 (Spindle assembly abnormal protein 6)
- spd-2 (Spindle-defective protein 2)
- sql-1 (GRIP domain-containing protein)
- zen-4 (Kinesin-like protein)
- zyg-1 (putative serine/threonine-protein kinase zyg-1)
